Organism: Nakaseomyces glabratus CBS 138
Source: Gene Ontology annotations
Aspect: biological process
Evidence codes: IEA electronic annotation

Genes annotated directly (2):
- CAGL0J04312g: acts upstream of or within, IEA
- CAGL0B01551g: acts upstream of or within, IEA

GO term: Golgi to endosome transport
The directed movement of substances from the Golgi to early sorting endosomes. Clathrin vesicles transport substances from the trans-Golgi to endosomes.
Identifier: GO:0006895
Synonyms: Golgi to endosome vesicle-mediated transport; TGN to endosome transport; trans-Golgi to endosome transport
Parent terms: is a post-Golgi vesicle-mediated transport; is a cytosolic transport
